Organism: Nakaseomyces glabratus CBS 138
Source: Gene Ontology annotations
Aspect: biological process
Evidence codes: IEA electronic annotation

Genes annotated directly (2):
- CAGL0I09064g: acts upstream of or within, IEA
- CAGL0J11638g: acts upstream of or within, IEA

Further genes annotated to more specific terms (7):
- CAGL0G03047g
- CAGL0G02805g
- RHO1 (Rho family GTPase RHO1)
- TEM1 (Ras family GTPase TEM1)
- CNA1
- CAGL0M11968g
- CAGL0I09218g

GO term: positive regulation of mitotic cytokinesis
Any process that activates or increases the frequency, rate or extent of mitotic cytokinesis.
Identifier: GO:1903490
Synonyms: positive regulation of cytokinesis after mitosis; up regulation of cytokinesis after mitosis; up regulation of mitotic cytokinesis; up-regulation of cytokinesis after mitosis; up-regulation of mitotic cytokinesis; upregulation of cytokinesis after mitosis
Parent terms: is a positive regulation of cytokinesis; is a regulation of mitotic cytokinesis
Regulates: positively regulates mitotic cytokinesis
Child terms with annotated genes: positive regulation of mitotic cytokinetic process (8)
